Organism: Homo sapiens
Source: Gene Ontology annotations
Aspect: molecular function
Evidence codes: IDA direct assay

Genes annotated directly (2):
- FCGR2B: enables, IDA (part of phagocytosis; part of Fc-gamma receptor signaling pathway) PMID:2142460
- FCGR3A: enables, IDA PMID:11711607

GO term: low-affinity IgG receptor activity
Combining with low affinity with an immunoglobulin of an IgG isotype via the Fc region, and transmitting the signal from one side of the membrane to the other to initiate a change in cell activity.
Identifier: GO:0019772
Synonyms: low affinity IgG receptor activity
Parent terms: is a IgG receptor activity
